quinolinate biosynthetic process
Xenopus laevis, Gene Ontology annotations

The chemical reactions and pathways resulting in the formation of quinolinate, the anion of quinolinic acid, also known as 2,3-pyridinedicarboxylic acid.

Identifier: GO:0019805
Synonyms: quinolinate anabolism; quinolinate biosynthesis; quinolinate formation; quinolinate synthesis
Parent terms: is a dicarboxylic acid biosynthetic process; is a quinolinate metabolic process; is a pyridine-containing compound biosynthetic process
Aspect: biological process
Evidence codes: IEA electronic annotation; ISS sequence or structural similarity

Genes annotated directly (2):
- kynu.L (kynureninase L homeolog): acts upstream of or within, IEA
- haao.L (3-hydroxyanthranilate 3,4-dioxygenase L homeolog): acts upstream of or within, ISS; IEA
